Organism: Caenorhabditis elegans
Source: WormBase phenotype annotations

Genes whose perturbation gives this phenotype (1):
- lin-26 (Transcription factor lin-26): (allele) WBPaper00002551

Phenotype: amphid sheath cell development variant
Any variation in the progression of a sheath cell of the amphid sensillum over time, from initial commitment of the cell to a specific fate, to the fully functional differentiated cell compared to control.
Identifier: WBPhenotype:0000877
Parent terms: is a neuronal sheath cell development variant
